microcytic anemia
Mus musculus, Mouse Genome Informatics, Mammalian Phenotype annotations of single-gene genotypes

a reduction in the mean total mass of erythrocytes in which the remaining circulating erythrocyte corpuscular volume is smaller than normal; most commonly due to iron deficiency but also sickle cell disease and other conditions that result in hemoglobin synthesis failure or insufficiency

Identifier: MP:0002810
Synonyms: microcytic anaemia
Parent terms: is a anemia
Child terms with annotated genes: hypochromic microcytic anemia (17)

Genes whose perturbation gives this phenotype (24):
- Ank1 (ankyrin 1, erythroid): Ank1<nb>/Ank1<nb> PMID:1391963
- C9orf72 (C9orf72, member of C9orf72-SMCR8 complex): C9orf72<tm1Eggn>/C9orf72<tm1Eggn> PMID:27412785; C9orf72<tm1.1Eggn>/C9orf72<tm1.1Eggn> PMID:27412785
- chohr3: chohr3/chohr3 PMID:15342683
- Cp (ceruloplasmin): Cp<tm1Yos>/Cp<tm1Yos> PMID:12393173
- Cpox (coproporphyrinogen oxidase): Cpox<Rbc16>/Cpox<+> PMID:28600349
- Dnm2 (dynamin 2): Dnm2<Rbc12>/Dnm2<+> PMID:28466468
- Exoc6 (exocyst complex component 6): Exoc6<hbd>/Exoc6<hbd> PMID:3960859; Exoc6<hbd>/Exoc6<hbd> PMID:16289749
- Hbb (hemoglobin beta chain complex): Hbb<tm1.1(HBG1,HBB*)Ryan>/Hbb<+> PMID:19098001
- Hbb-b1 (hemoglobin, beta adult major chain): Hbb-b1<MommeD7>/Hbb-b1<+> PMID:23040355; Hbb-b1<Rbc13>/Hbb-b1<+> PMID:23040355
- hem6: hem6/hem6
- Hmox1 (heme oxygenase 1): Hmox1<tm1Poss>/Hmox1<tm1Poss> PMID:9380735
- Il10 (interleukin 10): Il10<tm1Cgn>/Il10<tm1Cgn> PMID:8402911
- Ireb2 (iron responsive element binding protein 2): Ireb2<tm1.1Eal>/Ireb2<tm1.1Eal> PMID:24896637
- Jak1 (Janus kinase 1): Jak1<M1Mhda>/Jak1<+> PMID:23791841
- Kit (Kit proto-oncogene receptor tyrosine kinase): Kit<W-25J>/Kit<W-25J>
- Picalm (phosphatidylinositol binding clathrin assembly protein): Picalm<tm1.2Tmae>/Picalm<+> PMID:25552701
- Prkab1 (protein kinase, AMP-activated, beta 1 non-catalytic subunit): Prkab1<tm1b(KOMP)Wtsi>/Prkab1<tm1b(KOMP)Wtsi> PMID:27666489
- Slc11a2 (solute carrier family 11 (proton-coupled divalent metal ion transporters), member 2): Slc11a2<tm1Nca>/Slc11a2<tm1Nca> PMID:15849611
- Slc4a1 (solute carrier family 4 (anion exchanger), member 1): Slc4a1<tm1Llp>/Slc4a1<tm1Llp> PMID:8808627; Slc4a1<tm1Ahc>/Slc4a1<tm1Ahc> PMID:8841202
- Spta1 (spectrin alpha, erythrocytic 1): Spta1<sph-ha>/Spta1<sph-ha>
- Steap3 (STEAP family member 3): Steap3<tm1.1Atel>/Steap3<tm1.1Atel> PMID:18617898
- Tal1 (T cell acute lymphocytic leukemia 1): Tal1<tm1Por>/Tal1<tm1Por> PMID:18550854
- Tfrc (transferrin receptor): Tfrc<Rbc6>/Tfrc<+> PMID:28466468
- Tmprss6 (transmembrane serine protease 6): Tmprss6<msk>/Tmprss6<msk> PMID:18451267; Tmprss6<tm1Dgen>/Tmprss6<tm1Dgen> PMID:20200349

Further genes annotated to more specific terms (9):
Tent5c Fech Atp4a Slc40a1 Hba Nckap1l f Kcne2 Uros
